Organism: Homo sapiens
Source: miEAA, GO Annotations indirect mature

microRNAs (1):
- hsa-miR-615-3p

microRNA set: RNA NAD-cap (NAD-forming) hydrolase activity (GO:0110152)
